Factor: RAD51 (RAD51 recombinase)
Organism: Homo sapiens
Source: GTRD 20.06 (part 1 of 2)
Method: at least one ChIP-seq meta-cluster of the factor in the promoter, -1000 to +100 bp from the transcription start site

Bound genes (4803):
AC025262.1, MT-ND5, ACO2, THUMPD2, PAFAH2, SLF2, SNAI1, AD000671.3, HYI, ZNF767P, ATP6AP1, PPM1K, NSMCE2, BMP4, SGO1, ENSG00000242675, AC098934.4, KCNH4, YBX3, C1orf87, XPO6, IER5, LOC105372143, AC079313.2, VPS11,
NUDT9, ARHGAP39, ENSG00000223812, LINC02381, INTS6L-AS1, EFCAB13, MIR26A1, TMED3, TAF8, GARNL3, PRPF31, GPANK1, C12orf76, LRPPRC, PPP2R2C, HK1, UGT1A1, HTRA2, UPF2, VEPH1, ENSG00000130703, NMNAT3, SOHLH2, TUBB, LINC02169,
TADA1, MKNK2, AL359258.2, MCCC2, MCAM, TPP2, MIR3178, QKI, AC105020.6, ENSG00000263453, LOC124900275, LCORL, CCNYL1, ZNF747, ENSG00000248587, RPS16P6, VPS13B-DT, ANAPC7, TOM1, FKBP11, LOC101927609, ENSG00000279407, CBX8, PLEK, ABR,
GSTO2, MED26, RASGEF1C, RNF19B, LINC00654, FBXL17, TNRC6B, RAB21, FAM168A, GTF2A1, TRIM7, ENSG00000283627, CCNB3, ENSG00000156273, APOBEC3D, ENSG00000235354, RLF, DPF1, APBB3, APPL2, SIPA1L3, ENSG00000215177, PRPF6, ARHGEF12, WDFY1,
EFHB, NEK2-DT, CUL5, ZNF503, AP000757.2, OTUD3, MED13L, TTC1, TRAPPC2L, TMA7, SNIP1, NDRG1, LOC100996660, NAGLU, MARVELD1, AKAP1, BLVRB, GABPB2, ENSG00000237298, SLC43A1, OTUB2, TNKS2, TAL2, ENSG00000280161, MIR4531,
ZBTB40, GMPPA, CA5BP1, KDM3A, PPM1H, ISG15, RIMOC1, SAMD10, INTS6, TTC21A, USP2-AS1, ITGAM, NR3C1, FUNDC2, MIR635, ENSG00000229862, PROZ, CTIF, SLC25A46, HDAC2, SLC25A26, RBAK, NPTN, TNFAIP3, ENSG00000218261,
DYRK1B, GTPBP6, METAP1D, ZCCHC2, ENSG00000258311, ENSG00000283577, KDM8, LGALS8, HCFC1R1, NUP50, GIMAP2, BCL7C, DPF3, NPAS1, ITGB4, SNORA21, ASS1, FOXRED1, KDM2B, TXNRD2, RLIM, AC004233.1, MRPL34, TMEM102, AGO3,
ENSG00000263212, LAMTOR5-AS1, MFSD11, GM2A, ENSG00000272931, RNVU1-26, ATF7IP2, KRTAP3-1, GNAS, ENSG00000246889, AC016257.1, GCA, SLC35F2, RMND1, HOXA1, DDIT3, PSMD9, SUSD1, EYA2-AS1, ENSG00000215790, ADARB2-AS1, CCDC146, PCNX3, DNPH1, Z97205.2,
SLC60A2-DT, ST18, PSMA1, ZNF616, NME4, TMEM222, C1GALT1, DVL2, TMEM59, ZBED3-AS1, TRUB2, MFSD12, C1orf174, ENSG00000132204, NPM2, AL136982.7, UBAP2, ENSG00000272617, GSKIP, HSP90AA1, SMAD5, ENSG00000245385, PNO1, NKPD1, SFT2D3,
ENSG00000253072, MAPK1, AL034428.1, LINC00426, MTAP, OLFM2, TMEM184A, ENSG00000271784, KILH, ZNF503-AS2, VPS26A, CLK2, ENSG00000255992, ENSG00000251537, TFAP2C, AC135048.2, MIA3, EHMT2, LNX1, B3GAT3, SLC7A7, LOC105375903, ATG13, ALDH16A1, ZNF587B,
PPIL4, ENSG00000224365, GALNT9, ARMCX5-GPRASP2, SAMM50, LYPD1, ING5, LRP6, PPP1R3C, SLC2A8, PALB2, BIVM, TENM4-AS1, LINC03146, DLG1-AS1, FSTL3, KPNB1-DT, ENSG00000233806, TENT5B, GNPDA1, FOXK2, TMPPE, VPS35L, AP001412.1, AL161937.1,
ENSG00000279691, CSAG4, DENR, ENSG00000258017, ENSG00000268750, Z99774.1, RPS15AP1, STK26, AC136431.1, ENSG00000280280, RNMT, CD276, RWDD1, MIR22HG, GK, ENSG00000229291, ADAM19, SUV39H2, EMC9, COASY, ENSG00000226942, SLC4A5, TMEM258, ATPAF2, PGRMC2,
LOC105373496, SLC45A4, PLA2G15, PDIA4, PLEKHA6, METTL9, INO80C, UBTD1, CLIC4, DNAAF10, PGM2L1, ILRUN-AS1, ENSG00000228015, RHOA, XPNPEP3, LINC02139, OSM, PACRGL, RNU6-466P, AC012615.1, AL592295.4, GNPTG, CATSPERD, RUSC1-AS1, AC092119.2,
ENSG00000253330, POLR3C, TBC1D2B, SPNS1, GBA1LP, AC005225.2, ITGA3, CAMK2B, EXTL3-AS1, ALMS1, PIR, FADS2, KIAA0586, SLC9A2, MRPL15, PRRC2C, DNM2, PLD3, ENSG00000260526, RN7SL363P, ATP6V0C, ENSG00000273106, MAP7D1, RHOH, LSM10,
ENSG00000228201, CNPY2, PRDX6, MIR4643, BBC3, MIR3646, ANAPC1, GNAI3, REV1, ARHGEF2, ENSG00000219274, UTP11, FAM76A, ZDHHC1, RABGAP1L, NUDT1, AC005786.2, ZBTB49, C9orf85, SEC1P, MIR6821, GALNT14, RBBP5, MBD6, PHKG2,
ENSG00000260123, CKLF-CMTM1, PLBD2, SLC26A11, SSR3, ENSG00000186184, OR4F13P, GCAT, KLK8, PLEKHM1, HIVEP1, SAMTOR, CD79A, EFTUD2, ANXA6, UNC13D, CACNA2D4, TTLL11, AL138762.1, DNAJA3, AGPAT1, SLC2A9, DNAJC13, RPS26, ADCY7,
ENSG00000276528, GINS3, USP8, CCDC32, EIF4B, PHC2, MRPS18B, TEX29, SEPTIN7-DT, LAMTOR1, SLC1A7, SEPSECS, FOXP4-AS1, ENSG00000281311, SSBP4, AL139288.1, RAB33B, AAAS, RIMBP2, VAMP4, ANLN, ENSG00000203307, HOXA11-AS, COPS7A, RPL35P1,
ENSG00000271918, BRIX1, ARHGDIA, ENSG00000272645, MXRA8, STT3A, HDAC4-AS1, C2CD3, SPEG, CENPA, BCKDHA, PDCD6IP, SLC33A1, NLRC5, DTNB, TAFA2, EPM2A, SLC25A44, ATXN1L, FAM174C, QRFP, NFX1, AKT1S1, MAPKAP1, PRDX5,
AC090527.3, ENSG00000223825, DNAJA2, UGGT1, CHCHD2, ENSG00000196205, MPDU1-AS1, GALC, RSPRY1, CMTR2, FGFBP2, GPRASP3, CNDP2, SDAD1P1, PPM1A, TNFSF9, MT-TR, PIF1, ENSG00000279455, RNA5SP152, CCND3, MAPK6-DT, MFSD8, TMCO4, FAXDC2,
ENSG00000280088, RMP64, PRKCA, ENSG00000213300, ENSG00000257379, HSF2, SMAD2, CDK7, LONRF3, XPO1, TBC1D1, SPINK4, USP27X-DT, PSMA5, NUCB1-AS1, PRPF39, TACO1, IFT38, ZFP62, CLK4, SERPINE1, FCGRT, ENSG00000257135, SNRNP70, CDKL3,
SPTBN4, KCNIP2, CGGBP1, PSMD6, CDV3, GALNS, MT-RNR1, ZNF335, CASC11, C1QTNF2, OR7E106P, ATP6V0B, RNF181, MOSPD2, SUPT5H, ICAM5, LINC02028, PPT1, ECHDC2, LOC101929609, ROCK1, AC004522.3, GTF2E2, HARBI1, NTHL1,
TOR3A, VPS50, PTPN23, PITPNM2, ENSG00000278454, MIR3678, SLC25A19, HSPA5P1, TCEAL3, NDUFS1, DNAJB1, AC008760.2, SIRAL1, GOT2P6, MT-TP, DHCR7-DT, KCNK5, PEX14, ENSG00000259609, LINC02572, MTX3, UQCRHL, ODR4, IMPACT, AC009303.3,
FAM86KP, PPP1R13L, UTP20, PTPN1, ENSG00000258790, HNRNPD, BAIAP2, SHMT2, MELTF, ENSG00000250400, PIKFYVE, ENSG00000215154, ENSG00000225779, LINC02403, LYPLA2, SRP54, LOC105370777, EXOSC4, MIR924HG, CHM, BIRC2, MIR4522, FSD2, MIR193BHG, LOC124902923,
RBM6, ENSG00000267268, H3C9P, ENSG00000232603, PEAK1, RPL34, ALDOC, HEXB, IQCH-AS1, ENSG00000275646, COMMD10, FGFR3P2, DNAJB9, MGAT1, FAN1, FAM169BP, RPL4, PC, BCAS3, PPFIA4, LRRC8D, KHDRBS1, FAM234A, ENSG00000258457, IPO4,
JADE2, SNORA24, ENSG00000279840, EXOC6B, AC124283.1, DGAT2, HNRNPU, ARL8B, RAB11FIP1, WSB1, GUSBP12, SLC35B2, TRIP6, RABEP1, ALDH3A2, GFI1B, STAG3, SLC36A1, ATP1B1, SLC25A16, ENSG00000271698, MIPEPP3, TBK1, ENSG00000271741, TH2LCRR,
ENSG00000144785, IKBKB, TXNIP, MAPK8, SLC25A31, DHODH, ANKRD11-AS2, COMMD1, UBB, COMMD3, SACK1A, PPP5D1P, UBE2D4, RMI2, GRN, SOCS5, ANKLE2, SYF2, PWP1, BX323046.1, RNU4-67P, SIRT2, AC109460.4, OOEP, KRT13,
BHLHE40, DCAF17, LINC01234, MRPS11, UBXN8, LOC107984948, STK25, C8orf33, RRP15, NRXN1, TTC3, ESRRA, AC092720.1, GIPC1, CENPM, AC092130.1, AC116158.2, MIR5189, IST1, LIMA1, RCOR3, TMEM140, FGF11, RRS1-DT, TRAK1,
NMU, NFKBIE, IFI35, AP2B1, POU2AF1, S100A6, CNIH3, POC1B-GALNT4, MLX, MIR3177, IL32, ENSG00000278862, CFAP97D2, TXNRD1, AGTRAP, TMEM161B, ENSG00000279605, AC007950.1, DLGAP1-AS6, LINC01404, SHLD2P1, RN7SL30P, BOD1, LINC00863, HDAC11-AS1,
TASP1, BROX, ORC1, AC015819.2, GUSB, SSBP1, MED23, ENSG00000280377, GRIN2A, CFDP1, ENSG00000244559, SDHC, ENSG00000267905, ENSG00000257303, FBXO33, NEU4, LOC100287808, SYMPK, FBXL16, TBC1D5, IFI30, ANKRD11, ARIH2OS, EGLN2, MAN1B1-DT,
ENSG00000223398, APEX1, DYNLRB2, CDKN2C, MICAL2, HEATR5A-DT, FBXO32, SKIC3, AC008764.7, NADK2, TMEM30A-DT, KIF2A, ATP2B4, LINC00609, EIF4E, TP53INP1, AKR1A1, LRRC34, AC004839.2, CIAO2B, SAP30, MAFK, SYDE2, MTA2, ENSG00000250258,
MICAL3, RPL7AP79, ENSG00000237753, ENTPD1, ENSG00000223631, LSM1, PPP3R1, SAP30-DT, METTL14-DT, ENSG00000242444, PPAT, CBFA2T2, RNF24, ENSG00000267082, MRPL30, ENSG00000228327, AL118558.3, MT-TV, NME1-NME2, NADK, MVP, HDGFL2, CBX6, MIEN1, MYNN,
AP001267.2, SIGLEC5, COX7A2, ENSG00000252408, RPL7L1, ENSG00000256906, ATRN, ECHDC1, ENSG00000255507, ZIC3, TNPO2, LYST, CTTN, KLC4, LOC112268176, SYN2, ENSG00000167774, MAP2K1, UNC79, CAPN10-DT, MEGF9, ZNF84-DT, DHCR7, DLL3, FNIP1,
KCTD5, ENSG00000283321, LINC01278, TRIM11, DDX42, BBIP1, UNG, MIR1245B, DPP7, ERH, PARP3, NDUFS6, AURKA, RETREG2, MAEA, MZB1, ENSG00000265818, UNC93B1, ENSG00000283253, DTX3, LAMP1, TMEM106A, VPS18, ENSG00000273340, CAPN1,
ZNF124, IGF2BP3, TCFL5, CHI3L2, AC008154.1, RRAGC, CHLSN, ENSG00000261514, BRDT, AC007603.1, ZDHHC16, ENSG00000256044, GADD45G, PTPN18, DUSP3, FOXM1, KIF16B, YIF1B, EPG5, SNX13, H6PD, EARS2, EGR2, AL161640.1, MICALL1,
IRF2BP2, ZC3H6, LINC01815, DNPEP, QTRT1, NR5A1, GTF2B, BTF3L4, DNAAF5, SRD5A1, TPM3, LINC02985, WDR26, STAT3, AC007036.1, THNSL1, ARL3, TJP3, SLC27A1, EIF2AK3, LTBP4, UTP3, ENSG00000261832, TSC22D2, PCNX4-DT,
FAM86HP, ARLN, C2, NEURL2, ENSG00000141979, CADM4, FBXL19, ENSG00000235181, MINDY2-DT, POLR3A, OBSL1, ANKRD13D, RPL21P40, CENPF, GLB1L2, FNDC3B, DEPDC7, CAPRIN2, EIF1AX, TMEM43, PTCH1, KLKP1, C2CD5, TSR3, ATP5MC1,
UTP25, SUMO3, HMGN4, ETF1, DBR1, GOLIM4, NRBF2, ANKRD13A, AC006116.5, AL691403.2, GLUD1, PLCG1, PLEKHG2, SYNE1, AC012306.2, ENSG00000255144, SCUBE1-AS1, AL451085.1, SH2B1, ANAPC5, AC116021.1, ENSG00000241621, NAA40, CHMP4A, FKBP5,
AL583722.2, ENSG00000274647, AC135048.3, SRSF2, ZPBP2, ENSG00000144455, LINC03034, HNRNPF, ATAD2, LINC01348, MARK4, MCRIP1, ZNF318, TRA2A, RCL1, GNB2, NFKBIB, TOMM22, LOC124901355, BIN1, UGT8, MUS81, LINC01667, MTUS1, SNORA74D,
EBLN3P, IGF2R, SCARB1, MT-TW, C1QTNF6, MSTO1, G3BP2, ST7-AS1, AMHR2, LINC01053, SPOCD1, LINC01090, CLN8, AMBRA1, GREB1, PINX1, MPLKIP, FAM86B3P, SERPINE2, MINAR1, CSAG1, PIK3CD, ADARB2, ENSG00000273269, ASCC2,
CTNNA1, ENSG00000259084, SPINK9, UBE2Q1, ENSG00000249307, PDHX, ESCO1, RPL13A, LRFN4, HOMER2, ENSG00000258924, UTP4, ENSG00000267598, NAMPT, BRWD1, TLE4, C22orf39, DRC9, CCNG2, H2BC26, ARHGEF25, TXLNA, ZNF219, MRPS2, MFF,
ICAM1, ORC4, ESR2, ENSG00000250129, DMKN, RDH10-AS1, PMFBP1, LAMTOR3, CAPZA2, MYB, GUCY2GP, CTNS, NBR2, MRPL27, CTSA, SNX1, AC245014.3, ARHGAP18, SLC35A5, ENSG00000255835, RAMACL, HOXB6, FKBP4, ESRP1, NFKB1,
SLC25A32, PER2, AL035427.1, IGSF9, PRXL2A, ENSG00000267751, MT-TI, MITD1, FADD, FAM187A, ENSG00000279988, SLC25A10, FCMR, MOV10, ENSG00000231304, MAPK6, SEC23IP, GATAD2A, DOHH, H1-10, ENSG00000186301, YAP1, IKBKB-DT, TIMM13, TAF6,
YBX1, DGKQ, LITAF, ZNF292, ENO2, CRACDL, INSIG1, AMDHD1, MIGA2, FIS1, AL139412.1, ZFP64, G6PC3, FUZ, PRICKLE3, ENSG00000258048, NUP88, IMP4, CALY, ENSG00000237864, JMJD6, HOXA11, CAPN3, ABHD18, C2orf76,
ENSG00000237301, MTA1, MT-TD, SETMAR, ZFAND6, PPP1R12C, VPS26C, TUBB4B, BRD10, CDK14, MLST8, ACSL6, AL121892.1, LINC01703, SPATA20, UBE2I, STYX, SLC41A2, D2HGDH, ARL2-SNX15, PDIA5, QTRT2, CLDN6, HNRNPM, BMI1,
FAM241B, AVPI1, PRKD2, CDIP1, MAZ, ARHGEF3, PALM3, PROSER2-AS1, MIR4252, GPX1, PNMA8A, PNPO, C7orf25, PKNOX1, CFAP251, CERS2, UQCC6, C10orf95-AS1, DCTN6, HSPE1-MOB4, ENSG00000259784, AP2S1, FAHD1, ATP6V0E2, STAT6,
ZC3H7A, INPP4B, ENSG00000267348, CEMP1, SMIM12, AC069185.1, CCDC57, MALAT1, SAXO2, AC097641.2, ENSG00000238045, LDAH, KDM4B, CEACAM6, LINC01480, OSGEPL1, LINC01132, EIF4EBP3, ATP5F1A, CLN6, LRRC56, ACCS, NUP98, ANO7, LOC124900449,
ENSG00000271298, GAR1, ASB1, DTD1, KLHL32, PITX3, VPS13D, DRAM2, LOC124909376, TMC6, SASH3, TPD52L1, AC015912.1, SCRIB, BUB3, MTHFSD, FDX2, HEXA, ARMCX5, INHA, ENSG00000268133, ENSG00000263963, PPHLN1, ENSG00000226964, KLHL8,
NCOA6, ACSF2, ALDH5A1, MILIP, MIR7111, MRPS18C, AC087190.2, TAL1, CENPI, SYNE2, PRDX3, ADCY3, IDH1, AL022157.1, MLLT10, RND2, ENSG00000253917, UBA1, ERVW-1, COA7, PPP1R10, SLC25A5, ENSG00000267767, CACNA1A, WIPF1,
SBNO1-AS1, XIST, CDKN2B-AS1, LINC01257, KDM4C, ITPR1, ZDHHC14, SUPV3L1, CLTA, STUB1, CCDC38, RNFT2, CXCL2, PRKAR1B, GALNT6, BATF, LURAP1L-AS1, B4GALT2, LOC100288001, TCEAL9, PDE6B, ARX, CLPB, ENSG00000258620, NR1I2,
EXOSC5, CORO1B, ERCC6, FAM228B, AL136501.1, DDX54, RAB3GAP2, BCL9L, MYDGF, KLF16, ENSG00000253320, TULP3, ENSG00000254233, CSTF1, AF111167.1, LINC01625, COG8, STK33, AC084398.2, SLC35D4, PSMB10, MCM7, NUP210, C12orf43, RPL7AP81,
RNF44, CLTCL1, ARMC1, AP000936.1, EIF2S1, ZNF587, ARRDC3, ENSG00000280035, ENSG00000269680, RAB17, DNMBP, EWSR1, PDZRN3, LOC101927450, AC132872.1, FLAD1, NSUN6, HMGN1, AC080013.5, ISOC2, HSPG2, GPR176-DT, PTGFR, TMEM52, ZNF331,
SURF6, ENSG00000256407, LINC02611, HSPH1, RRS1, ABCA17P, NSMCE3, AL049541.1, CD58, ICE1, CPEB4, ENSG00000174840, CD22, STX16, PER1, LINC02068, HTR5A, ZNF324, GPLD1, VGF, SIRT4, WDR90, C19orf47, PTGES2, FMC1-LUC7L2,
SNORA26, DUSP2, SPTB, LCN15, NEK2, NUAK2, ENSG00000280537, FER, AC093503.1, MRPS30, ENSG00000272250, ENSG00000259003, EPHA2, SLC25A5-AS1, ENSG00000255139, SLC6A6, PPP2R5C, CASP8, ENSG00000260729, C1orf21, AC090970.2, LIME1, NUTM2B-AS1, ENSG00000280046, CCNB1,
AC003982.1, PLEKHA4, PADI2, ZNF93, SNHG29, RNF185, ZCCHC7, FAM216A, BRCA2, SLC38A2, PRDX4, LZTS2, UBN1, ALS2, ENSG00000276991, ENSG00000258704, AC022182.1, AP001107.5, SEC14L1, TMED1, EPS15L1, AC008280.3, MTHFD1, CCDC125, MRRF,
MYH16, AC100791.1, ADO, PDE11A, AFF4, ENSG00000225098, ENSG00000245750, ENSG00000254692, ZNF322, ESCO2, ADAM10, CACNB3, LEFTY2, ENPP3, CHST12, LINC01116, LOC124902629, PISD, USP49, MIR378D2HG, AARS1, AC021483.1, PIM1, FBXO10, POLR1G,
MAGED1, NAA15, RNU5E-4P, UAP1, L2HGDH, ENSG00000234556, STK17B, HERPUD1, H3-3B, TMEM156, CCDC88B, DNASE1L3, SNX5, PANK3, DUSP1, GNL2, ENSG00000259712, ENTPD3-AS1, EEF1D, LINC01606, ENSG00000275908, RPF2, LIN9, NAGK, KCNK9,
ZNF311, TM9SF4, THUMPD3, GSE1, PANK1, WDR17, MAPRE1, ANKMY1, SMPD4P1, UROD, PPARD, JAML, ALG1, LOC105369329, RCVRN, ENSG00000235717, PRRC2B, ENSG00000275437, MBNL2, FMO4, SLC25A36, LOC124904039, AGAP6, TBC1D23, CC2D1B,
MYO1C, NEUROD1, AL133232.1, RPL36, MCFD2, KAT6A, RNF114, PA2G4, CCDC9, TBC1D9B, RNF220, DACT3, ZNF202, HSPBAP1, ATP8B1-AS1, RHBDD3, BRPF1, ENSG00000256209, ENSG00000272734, ENSG00000225511, KLF3, MRPL2, RFC1, KCTD1, PLK1,
METTL21A, ENC1, PSTPIP1, VAC14, ACIN1, ENSG00000249540, EIF3A, GTF2H4, MIR933, RCBTB1, CCDC47, AC106028.2, ETV1, AF129075.2, CCDC124, RBM15-AS1, PLIN2, ENSG00000233304, FMC1, MAFF, PRR5, SMG1, L3HYPDH, FAM86GP, EXD2,
DOK3, YJU2, DNAH7, MEPCE, ANKRD12, ENSG00000223624, ENSG00000272869, SNORD104, USP30, FOXD3, MRPS24, SHOC1, OLA1, KCNU1, OBSCN-AS1, AC004817.2, ENSG00000280117, ART5, LRRC41, SRPK2, ENSG00000258325, TTLL4, ATF6B, ENSG00000280607, SRP19,
CEACAM1, METTL25, WDR77, GMNN, AC007220.1, TAF6L, WDSUB1, GNPDA2, TAFAZZIN, HSCB, DPAGT1, USP36, ENSG00000154874, LIN52, IGHV5-78, ENSG00000223734, TAF1, TDG, CPNE2, ZBTB35, ENSG00000280365, RNVU1-14, MIATNB, PNKP, LST1,
UBE2O, CEP63, UTP15, ANKRD50, FRMD4A, C10orf55, ENSG00000243016, SNORA50C, RBM15, C14orf93, NDUFV2-AS1, VMA12, UFSP1, PIGH, MTND5P11, TZMP1, PNISR, ASB2, ABCD4, RN7SKP113, C1orf216, ESRP2, C16orf95, PHKA2, NR3C2,
ELP3, MFN1, AC010735.2, HEATR5A, DCTN6-DT, CHCHD2P1, GYG1, ENSG00000224565, LAGE3, MARCHF8, RAB30, BCRP7, DDX19B, ZC3H12D, AC009088.3, LINC00690, SLC12A8, NMD3, AKR7A2, ADAMTS6, AL049648.1, AVL9, PIK3C2A, DDIT4, ENSG00000268858,
TMEM248, BLOC1S1, TNFRSF13C, PIGR, KLF6, AC009498.1, SLC19A1, ENSG00000246877, WDR43, GPSM2, BAG4, SUPT16H, SLC15A3, EP300, ABCC11, ELOVL5, LINC01164, PTCD1, AL357078.1, U2SURP-AS1, ZFAT, ENSG00000167459, SYNJ2, LINC02872, MAP4K1,
SPON2, TMEM169, TTYH3, RPL19, EZR-AS1, C2CD2L, DYNC2H1, SMAD6, PRDM2, CBLN1, PIP4P1, CDC42EP4, PRSS21, ZNRF2, ENSG00000231599, PPP2R3C, CSMD1, CCDC61, LINC01285, MTM1, LEO1, CYP4B1, DRC3, UBL5, N4BP2L1,
TPD52L2, MTERF3, CPLX1, SLC1A3-AS1, SCN1A, CELA2B, SCP2, RCHY1, SCO2, ZNF814, WWP2, LINC00847, POLR3E, ZNF574, ZNF529-AS1, IDUA, DCPH1, MRM1, ITPR2, CYP4V2, CD70, TRAPPC3, IPO7, RAD17, SCYL1,
AC010105.1, RASGRP3, TRIM37, SRFBP1, ATP5MF, ENSG00000267335, UBA7, AC011498.1, RPS9, ZNF221, SUGP2, ZNF771, ESF1, WDR5B, ESYT3, HDAC5, TOP2B, KPNB1, ERCC4, BIRC7, SACK1G, ENSG00000273654, ZSCAN5A, SOCS2, CDCA7,
ENSG00000256861, MAP3K3, TCN2, PER3, DBP, NDUFC1, DMGDH, KIFC2, GOLGA5, UBE3D, KNG1, ZBTB10, UCP2, EIF1, CFAP418, ENSG00000271853, TMEM63A, LOXL3, LIMD1, CPPED1, PIP4K2C, TMEM64, EPS15-AS1, PHF20, NCR3LG1,
AC133552.5, AL627171.1, PARP6, CORO7, RGS12, STK10, LRRC37B, C9orf43, WDR81, CHCHD3, ERC2, AC112220.2, BRD3OS, ATP2B1, MRPL54, TESK2, ENSG00000263020, TSPAN14, TBC1D10A, TMEM167B, AMDHD2, MIR4767, TRDV3, RPL22L1, MARVELD2,
COLGALT1, CYRIB, ADGRG7, CHIC1, AGA, MIR4637, ENSG00000249898, ACCSL, KLHL21, ENSG00000264300, KRT18P46, TK1, SDR39U1, HSF1, KLHDC3, B9D2, TBC1D16, SRSF3, MAST1, SREK1, STX10, ENSG00000250644, HADHA, BLNK, ZNF775,
CCR2, NSUN2, LTAP1, SLC35F6, MIR1267, RBBP4, ZNF839, ENSG00000228055, TNRC6A, SIGLEC17P, KICS2, PPP6R1, HSPA9, CLK3, RALGAPA2, DCTN5, AC006460.1, AP005273.1, THEM4, CDC37, AC002310.2, EFCAB7, CUX1, AC005972.3, ENSG00000269181,
AC243585.2, LOC124902769, ST6GALNAC2, MPPE1, ARID3A, RAPGEF3, LRP12, CHMP2B, ENSG00000280138, ST3GAL6, LNPEP, FAM3A, ZSWIM4, GPN3, CPEB1, LINC01431, SVOP, PROSER1, ZNF33B, ENSG00000226900, MTDH, ENSG00000279368, ENSG00000259080, ENSG00000220804, FLJ30679,
ABCA7, PHLDB1, CATSPERB, MPV17, FAM13A, TKTL2, VPS16, WDR19, HSPE1, HNRNPH2, MORC2, MAN2A2, STMN1, OTOAP1, CGB1, PDK2, COX5A, CCDC91, NAPRT, LCP1, KREMEN2, RPL36AL, KPNA3, EXOC1, RCCD1,
ZFHX3, LAMA4, RPH3A, EHMT1, NABP1, TBC1D31, AL109945.1, SEPTIN9-DT, NDUFA7, ADAT3, PELI3, GPR15LG, ENSG00000233492, BCL2L13, SCARNA16, SMIM43, NOP56, TYW2, EOLA1, CRELD1, CAPN14, PUM1, CNOT4, MAP2K4P1, VAPA,
IL5RA, MGAT2, RBM47, RBAK-RBAKDN, STT3B, PRAMENP, MIDEAS, SNRPC, RRAS2, TPRN, DHDDS, ENSG00000256514, ULK3, IRAG2, AHR, CDC42SE1, ATP5ME, B3GNT3, ANKHD1-DT, DDX43, HMBS, GOLGA3, AC011466.1, HDDC2, ENSG00000279259,
SEPTIN7, BSG, NEMP1, TSLIG1, ENSG00000228624, RREB1, TNS2, ANKRA2, UVSSA, NOL6, UBXN11, ARMC6, TMEM116, ZNF529, AC017083.1, ATP6V1C1, FOXD1, HOXA7, UPRT, SBNO2, HMGXB3, HMOX1, ITFG2-AS1, DIP2B, SAP30BP,
ENSG00000202360, NIPA2, ENSG00000228288, ENSG00000277108, SLC8A2, FOXP4, RAD51D, HIPK1-AS1, AC245052.1, SPG21, SLC38A6, ILF3-DT, ATP6AP1-DT, PPEF1, CRB3, RNU6-925P, TBCEL, MRPL36, CDH15, ENSG00000254829, CNPY4, ENSG00000256943, PRMT3, AATF, AMN1-AS1,
AC073263.2, MIR4726, ENSG00000260430, ENSG00000261553, RGS10, PNPT1, ZBTB37, GABARAP, LINC02125, SIRT6, CD28, EXTL3, TXLNG, CREBL2, KCNQ2, NOTCH3, LINC00463, SNX2, KLHL24, STK4, PCGF2, SLMAP, DCLRE1B, ZNF890P, CCT8,
ENSG00000244513, UBE2B, ENSG00000239523, LOC102723324, TACC1, SMC3, VRK3, KCNE4, CCDC59, BNIP3L, DIAPH1, STC2, BCR, TMEM108, ABCF3, PNPLA8, HLA-DQA1, ACTMAP, PHF7, LAMTOR4, CHFR, HMCN2, NNT, PPA1, ENSG00000281938,
LEMD3, ENSG00000245322, SCAP, SLC60A2, PDGFB, TCF25, ENSG00000215067, EIF2B3, ENSG00000269761, MBL1P, EP300-AS1, HEXA-AS1, RN7SKP91, VPS35, COQ4, TMED10, ZSWIM8, PRPSAP2, ENSG00000270504, MCCC1, DDX3X, ENSG00000228750, PRKAG1, SGSM3, PFKFB3-AS1,
HDAC11, C3orf38, FBN3, GNAI1, CLEC17A, PTEN, ENSG00000273345, H4C8, PLXNB3, COIL, PRRG2, LOC107984643, BATF3, HLA-DMA, DHX37, SUN2, CYB561A3, AC007491.1, ENSG00000249844, TOR1A, ANAPC11, LMNB1, NRP1, NISCH, CTSS,
KHSRP, ENSG00000228782, TGFB3, MORF4L1, ZDHHC7, TNFRSF21, KIAA0232, TBX6, MT-ND2, HADH, UBC, CCM2L, DCTN4, ZBTB1, NAA38, HYCC2, LINC01270, PAIP2, AURKB, CYSTM1, AC010335.1, ALDH1A2, ENSG00000270419, LEPROT, TRIM8,
BEX2, BAZ2B, TMPRSS6, RPL10, CD27-AS1, HOXA4, AP4M1, FIRRE, EIF4A1, CNNM2, IFT46, C8orf74, CDK4, C15orf62, ALDOA, ENSG00000264187, TKFC, SYNPO, RNF145, ENSG00000258101, TGM5, VPS8, TOM1L2, AC005972.1, SYNGR2,
OSGIN2, SIGLEC14, ATOSB, MT-ND3, MC1R, LINC01029, ENSG00000260219, ZFYVE26, TNRC6C, LOC124903372, AL645941.1, LMLN, EPCAM, ENSG00000259522, TG, AC005540.1, GPC2, ENSG00000232909, ERP29, MEGF11, C21orf58, CD68, LY96, ST3GAL4, CMC2,
NECAB1, HDAC4, FBXO36, ENSG00000250519, MED13, CDC40, GEM, HSPD1, SH2D3C, SMURF1, HPS1, MAD2L1, AC021818.1, HCFC2, LINC01639, ENSG00000283000, CYTH4, RPL36AP14, ADORA2A, MEA1, ELOVL6, LRIG3, ARL2, TOP1, RECQL5,
ENSG00000243024, RPL23, RPL36AP48, MIX23, SNRPA1, TSR2, CES2, USPL1, ACOT7, AC123912.2, RPL6, CANX, NEAT1, SNRPE, UBE2C, RAB29, PEX10, ARHGEF9, COL8A2, CCDC12, BAX, FN1, ENSG00000228903, DENND2D, ZNF417,
S100PBP, HOXC5, PSAP, BRD7, ENSG00000229989, AFMID, SLC38A1, CISD1, INTS6L, ITGB3BP, MIA2-AS1, RPL32, GOPC, AJUBA, TMA16, ZSCAN5A-AS1, MIR548AQ, CDKN2A, RNF128, FLCN, DUSP23, CSF2RB, ENSG00000259132, ZBTB21, LOC124903423,
PRDM15, SLC39A9, GALT, CFAP92, NHSL3, CD37, DIAPH2, JMJD1C, TNFRSF8, ATP6V0E1, PARPBP, LOC105379327, LIPG, PEX7, LGALS3BP, PIH1D2, RELA, PDX1, ENSG00000165121, MLPH, TRMT10B, LPAR5, ANP32B, SLC35E3, ENSG00000159216,
MSI2, FCHO1, CEP95, KAT14, WEE1, FAAP20, PES1, SLC41A1, C19orf48P, PGAP4, ALDH2, MIR3681HG, AC016405.1, AL162258.2, PRKAR1A, UBE2D3, NKAPD1, AL049747.1, KCNAB1, GPR176, MIR4514, THOC1, WASHC2C, PTP4A2, AC002384.1,
SIRT1, AL133215.1, PPP1R3D, SYNGAP1, MIR3193, ENSG00000266978, BORCS8, RBM19, CALM3, PBLD, RNU6-92P, STARD13, NEU1, AC087521.1, TBCB, RBX1, C15orf61, GPBP1, AL031056.1, PPFIA2-AS1, MIR451B, ENSG00000279366, PGP, GAS2L3, ST7-OT4,
VPS41, SCNN1B, ENSG00000279306, REXO2, UMODL1, WHR1, ALDH1L1, TAF9, ENSG00000276496, MMS19, HNF4G, AL732314.6, GBA1, AC135782.3, POLR2F-AS1, RAPGEF6, ARID5B, NPY1R, SLC20A1, ZNF778, SNHG26, SLC1A5, AKAP10, RENBP, TMUB1,
ENSG00000203395, AC009133.2, ADGRE5, CNPPD1, TCEAL8, CRYBG2, RNU6-362P, IL5, KANSL1, MAP1S, ARHGAP15, EIF2AK3-DT, MIR483, DENND6A-DT, LINC02642, ENSG00000251151, GTF2H1, KYAT3, FKBP8, BLOC1S3, HAGH, MT-ND4L, AL353803.2, AC022784.3, MVB12A,
MIR550A1, TSNARE1, MARCKSL1, TRMT2A, SPAG8, UBXN6, TBC1D17, KPNA4, ZFYVE21, SLC6A12-AS1, BKGD, RIT1, NMRAL1, MBNL1-AS1, CDC42BPB, ERI1, ACADSB, PDZD8, LINC01871, LOC101929408, NRL, NPFFR2, ILK, ARSB, ZNF84,
MT-TL1, AC006058.3, DBT, PFKFB2, AL157387.1, SNX9-AS1, CTSD, PNKD, MAX, BPNT1, USP9X, RNU6-1300P, SRPRA, FOXS1, GPR19, STUB1-DT, CUL3, HNRNPL, LINC02052, OTUD5, DOK7, DCAF11, ZMAT3, GCK, ZNF81,
DDN, TIPE1, ENSG00000218617, AUP1, IFRD2, ZNF496, LINC02202, HDGF, FBXW5, MORN1, TTC41P, KLHL22, MRPL37, WASHC5, GAPDH, DNAJC1, APC, AHCYL2, TARDBP, SLFN11, DMAC2L, ENSG00000228404, RPA3, HPN, NFIX,
ZCCHC18, SPHK1, RAD51, SGSH, RANBP1, VTN, ENSG00000269476, BCL2, AC083843.2, LOC105372480, GEMIN8, ABCC2, ENSG00000280247, FAM184A, ARRDC4, GTF2H3, SIL1, STIP1, UCHL3, VPS37D, ENSG00000260156, P3H3, RPUSD4, EVL, MAGI1
